Organism: Homo sapiens
Source: Rat Genome Database disease ontology annotations
Evidence codes: EXP inferred from experiment; IAGP association of genotype and phenotype; ISO sequence orthology; ISS sequence or structural similarity

Genes annotated directly (13):
- BMP4 (bone morphogenetic protein 4): ISO PMID:22658483
- CHD2 (chromodomain helicase DNA binding protein 2): ISS from MouseDO
- CHD7 (chromodomain helicase DNA binding protein 7): EXP from CTD PMID:16615981; IAGP from ClinVar; IAGP from OMIM; 53 more
- EP300 (EP300 lysine acetyltransferase): IAGP from ClinVar
- KDM6A (lysine demethylase 6A): IAGP from ClinVar PMID:28492532
- KMT2D (lysine methyltransferase 2D): IAGP from ClinVar
- LOC126860403: IAGP from ClinVar PMID:28492532
- NPHP4 (nephrocystin 4): IAGP from ClinVar PMID:25741868
- PUF60 (poly(U) binding splicing factor 60): IAGP from ClinVar PMID:25741868
- SEMA3E (semaphorin 3E): IAGP from ClinVar PMID:15235037; IAGP from ClinVar PMID:16199547; IAGP from ClinVar PMID:17576681; 3 more
- TNFRSF1A (TNF receptor superfamily member 1A): IAGP from ClinVar
- TP53 (tumor protein p53): ISS from MouseDO
- WDR11 (WD repeat domain 11): IAGP from ClinVar PMID:25741868

Disease: CHARGE syndrome
A syndrome that is characterized by a pattern of congenital anomalies including choanal atresia and malformations of the heart, inner ear, and retina.
Identifier: DOID:0050834
Synonyms: CHARGE association; CHARGE Association--Coloboma, Heart Anomaly, Choanal Atresia, Retardation, Genital and Ear Anomalies; CHARGE Associations; CHARGE Syndromes; CHD7-RELATED CHARGE SYNDROME; familial CHARGE syndrome
Parent terms: is a syndrome; is a Multiple Abnormalities
